GO term: C21-steroid hormone metabolic process
Species: Sus scrofa
Database: Gene Ontology annotations
Description: The chemical reactions and pathways involving C21-steroid hormones, steroid compounds containing 21 carbons which function as hormones.
Identifier: GO:0008207
Synonyms: C21-steroid hormone metabolism
Parent terms: is a steroid metabolic process; is a hormone metabolic process
Child terms with annotated genes: C21-steroid hormone biosynthetic process (4); aldosterone metabolic process (3); progesterone metabolic process (7)
Aspect: biological process
Evidence codes: IBA biological aspect of ancestor; IEA electronic annotation

Genes annotated directly (4):
- AKR1D1 (aldo-keto reductase family 1 member D1): involved in, IEA
- CYP11A1 (cytochrome P450 family 11 subfamily A member 1): involved in, IEA
- HSD17B10 (hydroxysteroid 17-beta dehydrogenase 10): involved in, IEA
- HSD3B1 (hydroxy-delta-5-steroid dehydrogenase, 3 beta- and steroid delta-isomerase 1): involved in, IBA

Further genes annotated to more specific terms (11):
- AKR1C1 (aldo-keto reductase family 1, member C1)
- AKR1C2 (putative aldo-keto reductase family 1 member C2)
- AKR1C3 (aldo-keto reductase family 1 member C3)
- CACNA1H (calcium voltage-gated channel subunit alpha1 H)
- CYP11B1
- CYP17A1 (cytochrome P450 family 17 subfamily A member 1)
- CYP46A1 (cytochrome P450 family 46 subfamily A member 1)
- DHRS9 (dehydrogenase/reductase 9)
- EDNRB (endothelin receptor type B)
- STAT5B (signal transducer and activator of transcription 5B)
- TSPO (translocator protein)
